Acute respiratory distress syndrome
Homo sapiens, Human Phenotype Ontology gene annotations

Acute respiratory distress syndrome (ARDS) is defined as an acute disorder that starts within seven days of the inciting event and is characterized by bilateral lung infiltrates and severe progressive hypoxemia in the absence of any evidence of cardiogenic pulmonary edema. ARDS is defined by the patient's oxygen in arterial blood (PaO2) to the fraction of the oxygen in the inspired air (FiO2). These patients have a PaO2/FiO2 ratio of less than 300.

Identifier: HP:0033677
Synonyms: ARDS
Parent terms: is a Respiratory failure requiring assisted ventilation; is a Unusual lower respiratory tract infection

Genes with this phenotype in their diseases (4):
- PRIM1 (DNA primase subunit 1): primordial dwarfism-immunodeficiency-lipodystrophy syndrome (OMIM:620005, 2/5)
- DOCK11 (dedicator of cytokinesis 11): autoinflammatory disease, multisystem, with immune dysregulation, X-linked (OMIM:301109, 1/12)
- USP18 (ubiquitin specific peptidase 18): pseudo-TORCH syndrome 2 (OMIM:617397, 1/1)
- AMOTL1 (angiomotin like 1): craniofaciocardiohepatic syndrome (OMIM:621192, 1/1)
